GO term: autophagosome assembly
Species: Mus musculus
Database: Gene Ontology annotations
Description: The formation of a double membrane-bounded structure, the autophagosome, that occurs when a specialized membrane sac, called the isolation membrane, starts to enclose a portion of the cytoplasm.
Identifier: GO:0000045
Synonyms: autophagic vacuole assembly; autophagosome biosynthesis; autophagosome formation
Parent terms: is a organelle assembly; is a autophagosome organization
Child terms with annotated genes: protein localization to phagophore assembly site (17); engulfment of target by autophagosome (1); protein lipidation involved in autophagosome assembly (7); substrate localization to autophagosome (9)
Aspect: biological process
Evidence codes: IBA biological aspect of ancestor; IDA direct assay; IEA electronic annotation; IMP mutant phenotype; ISO sequence orthology; ISS sequence or structural similarity; TAS traceable author statement

Genes annotated directly (40):
- Ambra1 (autophagy/beclin 1 regulator 1): acts upstream of or within, ISO | involved in, ISS; IBA; IEA; ISO
- Ap5z1 (adaptor-related protein complex 5, zeta 1 subunit): acts upstream of or within, IMP PMID:30930081
- Atg101 (autophagy related 101): involved in, IDA PMID:19225151; IBA; IEA; ISO
- Atg12 (autophagy related 12): involved in, IMP PMID:11266458; IEA; IBA
- Atg13 (autophagy related 13): acts upstream of or within, ISO | involved in, IDA PMID:19225151; IMP PMID:19258318; IEA; ISS; 1 more
- Atg14 (autophagy related 14): acts upstream of or within, ISO | involved in, IBA; IEA; ISO
- Atg16l1 (autophagy related 16 like 1): acts upstream of or within, TAS PMID:12665549; ISO | involved in, IMP PMID:11266458; IEA; IBA; ISO
- Atg16l2 (autophagy related 16 like 2): involved in, IMP PMID:11266458
- Atg3 (autophagy related 3): acts upstream of or within, IMP (occurs in fibroblast) PMID:21220506 | involved in, IMP PMID:20723759; IDA PMID:24747438; IBA; IEA; 1 more
- Atg4a (autophagy related 4A, cysteine peptidase): involved in, IBA; ISO
- Atg4b (autophagy related 4B, cysteine peptidase): acts upstream of or within, ISO | involved in, IMP (part of cellular response to starvation) PMID:25578879; IBA; ISO
- Atg4c (autophagy related 4C, cysteine peptidase): acts upstream of or within, ISO | involved in, IBA; IEA; ISO
- Atg5 (autophagy related 5): acts upstream of or within, IMP PMID:23704209 | involved in, IMP PMID:11266458; IBA; ISO; IEA
- Atg7 (autophagy related 7): acts upstream of or within, IMP PMID:23704209; ISO | involved in, IMP (occurs in bone marrow cell) PMID:20080761; IBA; IEA; ISO
- Atg9a (autophagy related 9A): acts upstream of or within, IMP PMID:22456507; IMP PMID:23402761; ISO; ISO PMID:15755735 | involved in, IEA; ISO
- Atg9b (autophagy related 9B): acts upstream of or within, ISO PMID:15755735 | involved in, ISS
- Bag3 (BCL2-associated athanogene 3): involved in, ISO; IEA
- Becn1 (beclin 1, autophagy related): acts upstream of or within, ISO | involved in, IMP PMID:23332761; IBA; ISO; IEA
- Ctsd (cathepsin D): acts upstream of or within, IMP PMID:15452145
- Elapor1 (endosome-lysosome associated apoptosis and autophagy regulator 1): involved in, IBA; ISO
- Emc6 (ER membrane protein complex subunit 6): involved in, IBA; IEA; ISO
- Epm2a (epilepsy, progressive myoclonic epilepsy, type 2 gene alpha): acts upstream of or within, IMP PMID:24430976
- Gabarapl2 (GABA type A receptor associated protein like 2): involved in, IBA; IEA; ISO
- Irgm1 (immunity-related GTPase family M member 1): acts upstream of or within, ISO | involved in, IDA (occurs in macrophage) PMID:16888103; IBA; ISO
- Map1lc3a (microtubule-associated protein 1 light chain 3 alpha): involved in, ISS; IBA; ISO
- Pik3c3 (phosphatidylinositol 3-kinase catalytic subunit type 3): acts upstream of or within, IMP PMID:24098492 | involved in, IBA; ISO; IEA
- Psen1 (presenilin 1): acts upstream of or within, IMP PMID:15452145
- Rab23 (RAB23, member RAS oncogene family): involved in, ISS; IBA; ISO
- Rab33b (RAB33B, member RAS oncogene family): acts upstream of or within, ISO | involved in, IMP PMID:18448665; IBA
- Rb1cc1 (RB1-inducible coiled-coil 1): acts upstream of or within, ISO | involved in, IDA PMID:19225151; IMP PMID:19258318; IEA; ISS; 2 more
- Sting1 (stimulator of interferon response cGAMP interactor 1): acts upstream of or within, ISO | involved in, IMP PMID:30568238; ISS; IBA; IEA; 1 more
- Stx12 (syntaxin 12): involved in, IBA; IEA; ISO
- Synpo2 (synaptopodin 2): involved in, ISO
- Tcirg1 (T cell, immune regulator 1, ATPase, H+ transporting, lysosomal V0 protein A3): acts upstream of or within, IMP PMID:23908015
- Traf6 (TNF receptor-associated factor 6): acts upstream of or within, ISO | involved in, IEA; ISO
- Trim32 (tripartite motif-containing 32): acts upstream of or within, ISO | involved in, IEA; ISO
- Trp53inp2 (transformation related protein 53 inducible nuclear protein 2): involved in, ISS; IBA; IEA
- Ubqln1 (ubiquilin 1): involved in, IBA; IEA
- Ulk1 (unc-51 like kinase 1): acts upstream of or within, ISO | involved in, IDA PMID:19225151; IMP PMID:19258318; ISS; IBA; 1 more
- Wipi2 (WD repeat domain, phosphoinositide interacting 2): involved in, ISS; ISO

Genes annotated directly: involved in, IBA (21):
- Gabarap (gamma-aminobutyric acid receptor associated protein)
- Map1lc3b (microtubule-associated protein 1 light chain 3 beta)
- Gm4841 (predicted gene 4841)
- Rab19 (RAB19, member RAS oncogene family)
- Ubqln2 (ubiquilin 2)
- Trp53inp1 (transformation related protein 53 inducible nuclear protein 1)
- Iigp1 (interferon inducible GTPase 1)
- Tgtp1 (T cell specific GTPase 1)
- Rab1b (RAB1B, member RAS oncogene family)
- Becn2 (beclin 2)
- Gabarapl1 (GABA type A receptor associated protein like 1)
- 9930111J21Rik1 (RIKEN cDNA 9930111J21 gene 1)
- Gm5431 (predicted gene 5431)
- Rab33a (RAB33A, member RAS oncogene family)
- Gm12185 (predicted gene 12185)
- F830016B08Rik (RIKEN cDNA F830016B08 gene)
- Atg2b (autophagy related 2B)
- Rab43 (RAB43, member RAS oncogene family)
- Ulk2 (unc-51 like kinase 2)
- Ulk3 (unc-51-like kinase 3)
- Tgtp2 (T cell specific GTPase 2)

Genes annotated directly: acts upstream of or within, ISO (24):
Atm, Btrc, Chek2, Csnk1a1, Cul1, Deptor, Ep300, Lamtor1, Mapk3, Mtor, Pacs2, Prkaa1, Rbx1, Rheb, Rps6kb1, Rptor, Rraga, Rragc, Setd2, Syk, Trim21, Ube3c, Usp7, Zranb1

Genes annotated directly: acts upstream of or within, ISO | involved in, IBA; ISO (4):
- Atg10 (autophagy related 10)
- Atg4d (autophagy related 4D, cysteine peptidase)
- Igtp (interferon gamma induced GTPase)
- Irgm2 (immunity-related GTPase family M member 2)

Genes annotated directly: involved in, ISS; IEA; ISO (4):
- Wdr45b (WD repeat domain 45B)
- Ap4m1 (adaptor-related protein complex AP-4, mu 1)
- Wipi1 (WD repeat domain, phosphoinositide interacting 1)
- Wdr45 (WD repeat domain 45)

Genes annotated directly: involved in, ISS; IBA; IEA; ISO (6):
Tmem41b Rufy4 Atp2a2 Rab1a Atg2a Vmp1

Shown not to apply (1):
- Atg16l2 : involved in, IMP PMID:22082872

Complexes and other annotated entities (4):
- Atg12-Atg5-Atg16l1 complex: involved in, IMP PMID:11266458
- Atg12-Atg5-Atg16l2 complex: involved in, IMP PMID:11266458
- Atg5-Atg12 complex: involved in, IMP PMID:11266458
- ULK1-ATG13-RB1CC1-ATG101 autophagy initiation complex: involved in, IDA PMID:19225151

Further genes annotated to more specific terms (12):
- Arfip2 (ARF interacting protein 2)
- Bnip3 (BCL2/adenovirus E1B interacting protein 3)
- Irgq (immunity-related GTPase family, Q)
- Lrba (LPS-responsive beige-like anchor)
- Mfn2 (mitofusin 2)
- Retreg1 (reticulophagy regulator 1)
- Retreg2 (reticulophagy regulator family member 2)
- Retreg3 (reticulophagy regulator family member 3)
- Smurf1 (SMAD specific E3 ubiquitin protein ligase 1)
- Stbd1 (starch binding domain 1)
- Stx17 (syntaxin 17)
- Tom1 (target of myb1 trafficking protein)
